# PMC8516976-42003 2021 2721 MOESM5 ESM.xlsx-Supp Fig 7 HIF1A targets-Supp Fig 7 HIF1A

Organism: Homo sapiens
Source: Enrichr library Rummagene transcription factors
Set type: gene sets mined from supplementary tables of open-access papers
Resource: https://rummagene.com/

Genes (30):
PGAM1, ALDOA, MIF, RORA, ALDOC, SCD, PFKFB4, TFRC, CDKN1A, OXSM, NFKB2, AURKA, SHMT2, BCL2, SLC2A1, PDK1, PKM, PDK3, PFKP, PGAM4, CD99, PFKL, HK2, LDHA, BCL2L1,
CDC42, ANGPT2, SLC2A2, DDIT4, PGK1

Study: PMC8516976
